MP_POLYCHROMATOPHILIA
Mus musculus, MSigDB 2026.2.Mm, Mammalian Phenotype Ontology

condition characterized by the presence of red blood cells that have an affinity for acid, basic, and neutral stains

Exact source: MP:0005097

Members (33):
- Samd9l (sterile alpha motif domain containing 9-like)
- Ttc7 (tetratricopeptide repeat domain 7)
- Prdx1 (peroxiredoxin 1)
- Sgpl1 (sphingosine phosphate lyase 1)
- Hba-x (hemoglobin X, alpha-like embryonic chain in Hba complex)
- Steap3 (STEAP family member 3)
- Tiparp (TCDD-inducible poly(ADP-ribose) polymerase)
- Exoc6 (exocyst complex component 6)
- Myo1e (myosin IE)
- Klf1 (Kruppel-like transcription factor 1 (erythroid))
- Ly6a (lymphocyte antigen 6 family member A)
- Myb (Myb proto-oncogene, transcription factor)
- Ahsp (alpha hemoglobin stabilizing protein)
- Slc4a1 (solute carrier family 4 (anion exchanger), member 1)
- Asxl1 (ASXL transcriptional regulator 1)
- Gata1 (GATA binding protein 1)
- Fech (ferrochelatase)
- Bnip3l (BCL2/adenovirus E1B interacting protein 3-like)
- Tpi1 (triosephosphate isomerase 1)
- Mir144 (microRNA 144)
- Hba-a1 (hemoglobin alpha, adult chain 1)
- Pdgfrb (platelet derived growth factor receptor, beta polypeptide)
- Spta1 (spectrin alpha, erythrocytic 1)
- Foxp3 (forkhead box P3)
- Smap1 (small ArfGAP 1)
- Zfp950 (zinc finger protein 950)
- Hyal2 (hyaluronoglucosaminidase 2)
- Mir451a (microRNA 451a)
- Rasa3 (RAS p21 protein activator 3)
- Ank1 (ankyrin 1, erythroid)
- Heph (hephaestin)
- Jak2 (Janus kinase 2)
- Hk1 (hexokinase 1)
